Organism: Homo sapiens
Source: Enrichr library Azimuth 2023
Set type: marker genes of a cell type
Resource: https://azimuth.hubmapconsortium.org/

Genes (9):
RELN, PTPRT, PRELID2, FBXL7, GRIA4, MYO16, LAMP5, EYA4, PTCHD4

Gene set: Motor Cortex-subclass-Lamp5+ GABAergic Neuron
